# MP:0001656 focal hepatic necrosis

Organism: Mus musculus
Source: Enrichr library MGI Mammalian Phenotype 2017
Set type: genes associated with a phenotype

Genes (11):
Abcb4, C3, Fasl, Fas, Fga, Igfbp1, Lgals3, Nr1h4, Proc, Spta1, Tlr4
